# cip2

Organism: Homo sapiens
Source: Harmonizome dataset GeneRIF Biological Term Annotations
Set type: biological term
Association: gene-biological term associations from literature-supported statements describing functions of genes
Measurement: association by literature curation

Genes (7):
IKBKB TNFRSF11A CCND1 CFLAR CHUK SERPINB5 CDKN3
